# abdominal tergite 7

Organism: Drosophila melanogaster
Source: FlyBase phenotype annotations (phenotypic class, or the anatomical structure affected)

Any abdominal tergite (FBbt:00004476) that is part of some abdominal segment 7 (FBbt:00000028).

Genes whose perturbation gives this phenotype (13):
- Abd-B (Abdominal B): Abd-B<Fab7-2.scs-prom> (female) PMID:12397100; Abd-B<S12> (male) PMID:28305557; Abd-B<S5> (male) PMID:28305557; 17 more
- bab1 (bric a brac 1): bab1<A128.1F3> (female) PMID:11973274; bab1<D1> (female) PMID:11973274; bab1<P> (female) PMID:11973274
- bab2 (bric a brac 2): bab2<D1> (female) PMID:11973274
- cpl (cupola): cpl<1>
- CTCF (CTCF): CTCF<E5.5> PMID:17805343; CTCF<R15.4> PMID:17805343; CTCF<P35.2> PMID:17805343; 2 more
- egh (egghead): egh<1> PMID:4631596; egh<5> PMID:4631596
- gpp (grappa): gpp<1A> (ectopic, male) PMID:15371351
- lgh (longhaired): lgh<1>
- Pcl (Polycomblike): Pcl<1> PMID:6813190; Pcl<3> PMID:6813190
- Prosbeta6 (Proteasome beta6 subunit): Prosβ6<1.tSa> PMID:8415617
- sub (subito): sub<Dub> (heat sensitive) PMID:8005447
- trx (trithorax): trx<Z32> PMID:10224264; trx<1> PMID:10224264; trx<E3> PMID:10224264; 4 more
- vir (virilizer): vir<ts> (heat sensitive) PMID:28305793

Identifier: FBbt:00004796
Parent terms: is a abdominal tergite; part of adult abdominal segment 7
